Phenotype: Long uvula
Species: Homo sapiens
Database: Human Phenotype Ontology gene annotations
Description: Increased length of the uvula.
Identifier: HP:0010810
Synonyms: Long palatine uvula
Parent terms: is a Abnormal uvula morphology

Genes with this phenotype in their diseases (1):
- AEBP1 (AE binding protein 1): Classical-like Ehlers-Danlos syndrome type 2 (ORPHA:536532, occasional); Ehlers-Danlos syndrome, classic-like, 2 (OMIM:618000, 1/1)
